N-acetylneuraminate metabolic process
Homo sapiens, Harmonizome dataset GO Biological Process Annotations 2023

The chemical reactions and pathways involving N-acetylneuraminate, the anion of 5-(acetylamino)-3,5-dideoxy-D-glycero-D-galacto-non-3-ulosonic acid. (Gene Ontology, GO_0006054)

Link: http://amigo.geneontology.org/amigo/term/GO_0006054
Set type: biological process
Association: gene-biological process associations from curated gene annotations
Measurement: association by literature curation

Genes (11):
- AMDHD2 (amidohydrolase domain containing 2)
- GNE (glucosamine (UDP-N-acetyl)-2-epimerase/N-acetylmannosamine kinase)
- GNPDA1 (glucosamine-6-phosphate deaminase 1)
- GNPDA2 (glucosamine-6-phosphate deaminase 2)
- HOGA1 (4-hydroxy-2-oxoglutarate aldolase 1)
- NAGK (N-acetylglucosamine kinase)
- NANP (N-acetylneuraminic acid phosphatase)
- NPL (N-acetylneuraminate pyruvate lyase)
- RENBP (renin binding protein)
- ST3GAL1 (ST3 beta-galactoside alpha-2,3-sialyltransferase 1)
- ST6GAL1 (ST6 beta-galactoside alpha-2,6-sialyltransferase 1)
